GO term: protein tyrosine kinase activator activity
Species: Danio rerio
Database: Gene Ontology annotations
Description: Increases the activity of a protein tyrosine kinase, an enzyme which phosphorylates a tyrosyl phenolic group on a protein.
Identifier: GO:0030296
Parent terms: is a protein kinase activator activity
Child terms with annotated genes: receptor signaling protein tyrosine kinase activator activity (3)
Aspect: molecular function
Evidence codes: IBA biological aspect of ancestor; IEA electronic annotation

Genes annotated directly (2):
- nrg1 (neuregulin 1): enables, IBA
- grm1b (glutamate metabotropic receptor 1b): enables, IEA

Further genes annotated to more specific terms (3):
alkal1, alkal2a, alkal2b
